Organism: Mus musculus
Source: miEAA, GO Annotations indirect mature

microRNAs (27):
mmu-miR-1199-5p mmu-miR-136-5p mmu-miR-149-5p mmu-miR-15a-5p mmu-miR-15b-5p mmu-miR-16-5p mmu-miR-181a-5p mmu-miR-1907 mmu-miR-1930-5p mmu-miR-195a-5p mmu-miR-3074-5p mmu-miR-3093-5p mmu-miR-3102-3p mmu-miR-322-5p mmu-miR-324-3p mmu-miR-329-3p mmu-miR-340-5p mmu-miR-3473c mmu-miR-362-3p mmu-miR-466f-3p mmu-miR-466i-3p mmu-miR-466m-3p mmu-miR-466o-3p mmu-miR-497a-5p mmu-miR-539-5p
mmu-miR-706 mmu-miR-7b-5p

microRNA set: heparan sulfate proteoglycan catabolic process (GO:0030200)
